# multivesicular body membrane

Organism: Saccharomyces cerevisiae S288C
Source: Gene Ontology annotations
Aspect: cellular component
Evidence codes: IEA electronic annotation

The lipid bilayer surrounding a multivesicular body.

Genes annotated directly (3):
- MON1 (guanine nucleotide exchange factor MON1): located in, IEA
- CCZ1 (Ccz1p): located in, IEA
- ATG15 (triglyceride lipase ATG15): located in, IEA

Identifier: GO:0032585
Synonyms: multivesicular endosome membrane; MVB membrane; MVE membrane
Parent terms: is a late endosome membrane; part of multivesicular body
